GO term: rRNA (guanine-N7)-methylation
Species: Bos taurus
Database: Gene Ontology annotations
Description: The addition of a methyl group to the N7 atom in the base portion of a guanine nucleotide residue in an rRNA molecule.
Identifier: GO:0070476
Parent terms: is a RNA (guanine-N7)-methylation; is a rRNA base methylation
Aspect: biological process
Evidence codes: IEA electronic annotation; ISS sequence or structural similarity

Genes annotated directly (2):
- BUD23 (BUD23 rRNA methyltransferase and ribosome maturation factor): involved in, IEA; ISS
- TRMT112 (tRNA methyltransferase activator subunit 11-2): involved in, ISS
